Disease: 3-M syndrome
Species: Xenopus tropicalis
Database: Alliance of Genome Resources disease annotations
Description: A syndrome characterized by dwarfism, facial dysmorphia and skeletal abnormalities.
Identifier: DOID:0060241
Synonyms: 3M syndrome; dolichospondylic dysplasia; Gloomy Face Syndrome; Le Merrer syndrome; Miller-McKusick-Malvaux syndrome; Miller-McKusick-Malvaux-Syndrome (3M Syndrome)
Parent terms: is a autosomal recessive disease; is a syndrome; is a Muscle Hypotonia; is a Dwarfism
Evidence codes: IEA electronic annotation

Associated genes (2):
- cul9 (cullin 9): implicated via orthology, IEA based on CUL7 (Hsa)
- obsl1 (obscurin like cytoskeletal adaptor 1): implicated via orthology, IEA based on OBSL1 (Hsa)
